# positive regulation of cell fate specification (GO:0042660)

Organism: Homo sapiens
Source: miEAA, GO Annotations indirect mature

microRNAs (103):
hsa-miR-101-3p hsa-miR-103a-3p hsa-miR-107 hsa-miR-1206 hsa-miR-1276 hsa-miR-1284 hsa-miR-1305 hsa-miR-132-3p hsa-miR-140-5p hsa-miR-144-3p hsa-miR-1468-3p hsa-miR-152-3p hsa-miR-152-5p hsa-miR-155-5p hsa-miR-15a-5p hsa-miR-15b-5p hsa-miR-16-5p hsa-miR-181c-3p hsa-miR-186-5p hsa-miR-192-5p hsa-miR-195-3p hsa-miR-195-5p hsa-miR-196a-3p hsa-miR-1976 hsa-miR-199a-3p
hsa-miR-199b-3p hsa-miR-203a-3p hsa-miR-205-3p hsa-miR-215-5p hsa-miR-222-5p hsa-miR-2278 hsa-miR-25-3p hsa-miR-26b-3p hsa-miR-302a-5p hsa-miR-3122 hsa-miR-3129-5p hsa-miR-3148 hsa-miR-3153 hsa-miR-32-5p hsa-miR-3529-3p hsa-miR-363-3p hsa-miR-367-3p hsa-miR-3671 hsa-miR-3686 hsa-miR-3691-3p hsa-miR-376a-3p hsa-miR-376b-3p hsa-miR-3913-5p hsa-miR-3927-3p hsa-miR-3935
hsa-miR-424-5p hsa-miR-4291 hsa-miR-4310 hsa-miR-450a-1-3p hsa-miR-451b hsa-miR-4524a-5p hsa-miR-4524b-5p hsa-miR-4643 hsa-miR-4659a-3p hsa-miR-4659b-3p hsa-miR-466 hsa-miR-4668-5p hsa-miR-4670-3p hsa-miR-4729 hsa-miR-4789-3p hsa-miR-495-3p hsa-miR-497-5p hsa-miR-5003-3p hsa-miR-503-5p hsa-miR-506-5p hsa-miR-545-3p hsa-miR-548c-3p hsa-miR-548p hsa-miR-5589-3p hsa-miR-562
hsa-miR-5688 hsa-miR-5695 hsa-miR-5697 hsa-miR-577 hsa-miR-582-5p hsa-miR-600 hsa-miR-607 hsa-miR-6074 hsa-miR-627-3p hsa-miR-646 hsa-miR-6504-3p hsa-miR-6513-5p hsa-miR-6733-5p hsa-miR-6739-5p hsa-miR-6831-5p hsa-miR-6838-5p hsa-miR-6853-3p hsa-miR-7-1-3p hsa-miR-7-2-3p hsa-miR-708-3p hsa-miR-7109-3p hsa-miR-7157-5p hsa-miR-759 hsa-miR-887-5p hsa-miR-892c-5p
hsa-miR-92a-3p hsa-miR-92b-3p hsa-miR-936
